Organism: Caenorhabditis elegans
Source: Alliance of Genome Resources curated wild-type expression

Genes expressed here (2):
- egl-18 (Putative transcription factor egl-18): (Nematoda Life Stage, in situ reporter) PMID:11532911
- elt-6 (Transcription factor elt-6): (Nematoda Life Stage, in situ reporter) PMID:11532911

Structure: ABalappapap
embryonic cell
Identifier: WBbt:0006675
Parent terms: is a apoptotic cell; is a embryonic cell
